# protein homodimerization activity (GO:0042803) (part 2 of 2)

Organism: Homo sapiens
Source: miEAA, GO Annotations indirect mature

microRNAs, continued:
hsa-miR-4724-5p, hsa-miR-4725-3p, hsa-miR-4725-5p, hsa-miR-4726-3p, hsa-miR-4726-5p, hsa-miR-4728-3p, hsa-miR-4728-5p, hsa-miR-4729, hsa-miR-4731-3p, hsa-miR-4731-5p, hsa-miR-4732-3p, hsa-miR-4732-5p, hsa-miR-4733-3p, hsa-miR-4733-5p, hsa-miR-4735-3p, hsa-miR-4735-5p, hsa-miR-4736, hsa-miR-4738-3p, hsa-miR-4739, hsa-miR-4740-3p, hsa-miR-4741, hsa-miR-4742-3p, hsa-miR-4742-5p, hsa-miR-4743-3p, hsa-miR-4743-5p,
hsa-miR-4744, hsa-miR-4745-3p, hsa-miR-4745-5p, hsa-miR-4746-3p, hsa-miR-4747-3p, hsa-miR-4747-5p, hsa-miR-4748, hsa-miR-4749-3p, hsa-miR-4749-5p, hsa-miR-4750-3p, hsa-miR-4751, hsa-miR-4752, hsa-miR-4753-3p, hsa-miR-4753-5p, hsa-miR-4755-3p, hsa-miR-4755-5p, hsa-miR-4756-3p, hsa-miR-4756-5p, hsa-miR-4757-3p, hsa-miR-4757-5p, hsa-miR-4758-3p, hsa-miR-4758-5p, hsa-miR-4759, hsa-miR-4760-3p, hsa-miR-4761-3p,
hsa-miR-4761-5p, hsa-miR-4762-3p, hsa-miR-4762-5p, hsa-miR-4763-3p, hsa-miR-4763-5p, hsa-miR-4764-3p, hsa-miR-4764-5p, hsa-miR-4765, hsa-miR-4766-3p, hsa-miR-4766-5p, hsa-miR-4767, hsa-miR-4768-3p, hsa-miR-4768-5p, hsa-miR-4769-3p, hsa-miR-4769-5p, hsa-miR-4770, hsa-miR-4772-3p, hsa-miR-4772-5p, hsa-miR-4773, hsa-miR-4774-3p, hsa-miR-4774-5p, hsa-miR-4775, hsa-miR-4776-3p, hsa-miR-4776-5p, hsa-miR-4777-3p,
hsa-miR-4777-5p, hsa-miR-4778-3p, hsa-miR-4778-5p, hsa-miR-4779, hsa-miR-4781-3p, hsa-miR-4782-3p, hsa-miR-4782-5p, hsa-miR-4783-5p, hsa-miR-4784, hsa-miR-4785, hsa-miR-4786-3p, hsa-miR-4786-5p, hsa-miR-4787-5p, hsa-miR-4788, hsa-miR-4789-3p, hsa-miR-4789-5p, hsa-miR-4790-3p, hsa-miR-4790-5p, hsa-miR-4793-3p, hsa-miR-4793-5p, hsa-miR-4794, hsa-miR-4795-3p, hsa-miR-4795-5p, hsa-miR-4796-3p, hsa-miR-4796-5p,
hsa-miR-4797-3p, hsa-miR-4797-5p, hsa-miR-4798-3p, hsa-miR-4799-3p, hsa-miR-4799-5p, hsa-miR-4800-3p, hsa-miR-4800-5p, hsa-miR-4801, hsa-miR-4802-3p, hsa-miR-4802-5p, hsa-miR-4803, hsa-miR-4804-3p, hsa-miR-4804-5p, hsa-miR-483-3p, hsa-miR-483-5p, hsa-miR-484, hsa-miR-485-3p, hsa-miR-485-5p, hsa-miR-486-3p, hsa-miR-486-5p, hsa-miR-487a-3p, hsa-miR-487a-5p, hsa-miR-487b-5p, hsa-miR-488-3p, hsa-miR-488-5p,
hsa-miR-489-3p, hsa-miR-490-3p, hsa-miR-490-5p, hsa-miR-491-3p, hsa-miR-491-5p, hsa-miR-492, hsa-miR-493-3p, hsa-miR-493-5p, hsa-miR-494-3p, hsa-miR-494-5p, hsa-miR-495-3p, hsa-miR-495-5p, hsa-miR-496, hsa-miR-497-3p, hsa-miR-497-5p, hsa-miR-498-5p, hsa-miR-4999-3p, hsa-miR-499a-3p, hsa-miR-499a-5p, hsa-miR-499b-3p, hsa-miR-499b-5p, hsa-miR-5000-3p, hsa-miR-5000-5p, hsa-miR-5001-3p, hsa-miR-5001-5p,
hsa-miR-5002-3p, hsa-miR-5002-5p, hsa-miR-5003-3p, hsa-miR-5003-5p, hsa-miR-5004-3p, hsa-miR-5006-3p, hsa-miR-5006-5p, hsa-miR-5007-3p, hsa-miR-5007-5p, hsa-miR-5008-3p, hsa-miR-5008-5p, hsa-miR-5009-3p, hsa-miR-5009-5p, hsa-miR-500a-3p, hsa-miR-500a-5p, hsa-miR-500b-3p, hsa-miR-500b-5p, hsa-miR-501-3p, hsa-miR-501-5p, hsa-miR-5010-3p, hsa-miR-5010-5p, hsa-miR-5011-3p, hsa-miR-5011-5p, hsa-miR-502-3p, hsa-miR-502-5p,
hsa-miR-503-5p, hsa-miR-504-3p, hsa-miR-504-5p, hsa-miR-5047, hsa-miR-505-3p, hsa-miR-505-5p, hsa-miR-506-3p, hsa-miR-506-5p, hsa-miR-507, hsa-miR-508-3p, hsa-miR-508-5p, hsa-miR-5087, hsa-miR-5088-3p, hsa-miR-5088-5p, hsa-miR-5089-3p, hsa-miR-5089-5p, hsa-miR-509-3-5p, hsa-miR-509-3p, hsa-miR-509-5p, hsa-miR-5091, hsa-miR-5092, hsa-miR-5093, hsa-miR-5094, hsa-miR-510-3p, hsa-miR-510-5p,
hsa-miR-5100, hsa-miR-511-3p, hsa-miR-511-5p, hsa-miR-512-3p, hsa-miR-512-5p, hsa-miR-513a-3p, hsa-miR-513a-5p, hsa-miR-513b-3p, hsa-miR-513b-5p, hsa-miR-513c-3p, hsa-miR-513c-5p, hsa-miR-514a-3p, hsa-miR-514a-5p, hsa-miR-514b-3p, hsa-miR-514b-5p, hsa-miR-515-3p, hsa-miR-515-5p, hsa-miR-516a-3p, hsa-miR-516a-5p, hsa-miR-516b-3p, hsa-miR-516b-5p, hsa-miR-517-5p, hsa-miR-517a-3p, hsa-miR-517b-3p, hsa-miR-517c-3p,
hsa-miR-5186, hsa-miR-5187-3p, hsa-miR-5187-5p, hsa-miR-5189-3p, hsa-miR-5189-5p, hsa-miR-518a-3p, hsa-miR-518a-5p, hsa-miR-518b, hsa-miR-518c-3p, hsa-miR-518c-5p, hsa-miR-518d-3p, hsa-miR-518d-5p, hsa-miR-518e-5p, hsa-miR-518f-3p, hsa-miR-518f-5p, hsa-miR-5190, hsa-miR-5191, hsa-miR-5192, hsa-miR-5193, hsa-miR-5194, hsa-miR-5195-3p, hsa-miR-5195-5p, hsa-miR-5196-3p, hsa-miR-5196-5p, hsa-miR-5197-3p,
hsa-miR-5197-5p, hsa-miR-519a-3p, hsa-miR-519a-5p, hsa-miR-519b-3p, hsa-miR-519b-5p, hsa-miR-519c-3p, hsa-miR-519c-5p, hsa-miR-519d-3p, hsa-miR-519d-5p, hsa-miR-519e-3p, hsa-miR-519e-5p, hsa-miR-520a-3p, hsa-miR-520a-5p, hsa-miR-520b-3p, hsa-miR-520c-3p, hsa-miR-520c-5p, hsa-miR-520d-3p, hsa-miR-520d-5p, hsa-miR-520e-3p, hsa-miR-520f-3p, hsa-miR-520f-5p, hsa-miR-520g-3p, hsa-miR-520h, hsa-miR-521, hsa-miR-522-3p,
hsa-miR-522-5p, hsa-miR-523-3p, hsa-miR-523-5p, hsa-miR-524-5p, hsa-miR-525-5p, hsa-miR-526a-5p, hsa-miR-526b-3p, hsa-miR-526b-5p, hsa-miR-527, hsa-miR-532-3p, hsa-miR-532-5p, hsa-miR-539-3p, hsa-miR-539-5p, hsa-miR-541-3p, hsa-miR-541-5p, hsa-miR-542-3p, hsa-miR-543, hsa-miR-544a, hsa-miR-544b, hsa-miR-545-3p, hsa-miR-545-5p, hsa-miR-548a-3p, hsa-miR-548a-5p, hsa-miR-548aa, hsa-miR-548ab,
hsa-miR-548ac, hsa-miR-548ad-5p, hsa-miR-548ae-3p, hsa-miR-548ae-5p, hsa-miR-548ag, hsa-miR-548ah-3p, hsa-miR-548ah-5p, hsa-miR-548ai, hsa-miR-548aj-3p, hsa-miR-548aj-5p, hsa-miR-548ak, hsa-miR-548al, hsa-miR-548am-3p, hsa-miR-548am-5p, hsa-miR-548an, hsa-miR-548ao-3p, hsa-miR-548ap-3p, hsa-miR-548ap-5p, hsa-miR-548aq-3p, hsa-miR-548aq-5p, hsa-miR-548ar-3p, hsa-miR-548ar-5p, hsa-miR-548as-3p, hsa-miR-548as-5p, hsa-miR-548at-3p,
hsa-miR-548at-5p, hsa-miR-548au-3p, hsa-miR-548au-5p, hsa-miR-548av-3p, hsa-miR-548av-5p, hsa-miR-548aw, hsa-miR-548ay-3p, hsa-miR-548ay-5p, hsa-miR-548az-3p, hsa-miR-548az-5p, hsa-miR-548b-3p, hsa-miR-548b-5p, hsa-miR-548ba, hsa-miR-548bb-3p, hsa-miR-548bb-5p, hsa-miR-548c-3p, hsa-miR-548c-5p, hsa-miR-548d-3p, hsa-miR-548d-5p, hsa-miR-548e-3p, hsa-miR-548e-5p, hsa-miR-548f-3p, hsa-miR-548f-5p, hsa-miR-548g-3p, hsa-miR-548g-5p,
hsa-miR-548h-3p, hsa-miR-548h-5p, hsa-miR-548i, hsa-miR-548j-3p, hsa-miR-548j-5p, hsa-miR-548k, hsa-miR-548l, hsa-miR-548m, hsa-miR-548n, hsa-miR-548o-3p, hsa-miR-548o-5p, hsa-miR-548p, hsa-miR-548q, hsa-miR-548s, hsa-miR-548t-3p, hsa-miR-548t-5p, hsa-miR-548u, hsa-miR-548v, hsa-miR-548w, hsa-miR-548x-3p, hsa-miR-548x-5p, hsa-miR-548y, hsa-miR-548z, hsa-miR-549a-3p, hsa-miR-550a-3-5p,
hsa-miR-550a-3p, hsa-miR-550a-5p, hsa-miR-550b-2-5p, hsa-miR-550b-3p, hsa-miR-551a, hsa-miR-551b-3p, hsa-miR-551b-5p, hsa-miR-552-3p, hsa-miR-552-5p, hsa-miR-555, hsa-miR-556-3p, hsa-miR-557, hsa-miR-5571-3p, hsa-miR-5571-5p, hsa-miR-5572, hsa-miR-5579-3p, hsa-miR-558, hsa-miR-5580-3p, hsa-miR-5580-5p, hsa-miR-5581-3p, hsa-miR-5581-5p, hsa-miR-5582-3p, hsa-miR-5582-5p, hsa-miR-5583-3p, hsa-miR-5583-5p,
hsa-miR-5584-3p, hsa-miR-5584-5p, hsa-miR-5585-3p, hsa-miR-5586-3p, hsa-miR-5586-5p, hsa-miR-5587-3p, hsa-miR-5587-5p, hsa-miR-5588-3p, hsa-miR-5588-5p, hsa-miR-5589-3p, hsa-miR-5589-5p, hsa-miR-559, hsa-miR-5590-3p, hsa-miR-5590-5p, hsa-miR-5591-3p, hsa-miR-5591-5p, hsa-miR-561-3p, hsa-miR-561-5p, hsa-miR-562, hsa-miR-564, hsa-miR-567, hsa-miR-568, hsa-miR-5680, hsa-miR-5681a, hsa-miR-5681b,
hsa-miR-5682, hsa-miR-5683, hsa-miR-5684, hsa-miR-5685, hsa-miR-5687, hsa-miR-5688, hsa-miR-5689, hsa-miR-569, hsa-miR-5690, hsa-miR-5691, hsa-miR-5692a, hsa-miR-5692b, hsa-miR-5692c, hsa-miR-5693, hsa-miR-5694, hsa-miR-5695, hsa-miR-5696, hsa-miR-5697, hsa-miR-5698, hsa-miR-5699-3p, hsa-miR-5699-5p, hsa-miR-570-3p, hsa-miR-570-5p, hsa-miR-5700, hsa-miR-5701,
hsa-miR-5702, hsa-miR-5703, hsa-miR-5704, hsa-miR-5706, hsa-miR-5708, hsa-miR-571, hsa-miR-572, hsa-miR-573, hsa-miR-5739, hsa-miR-574-3p, hsa-miR-574-5p, hsa-miR-575, hsa-miR-576-3p, hsa-miR-576-5p, hsa-miR-577, hsa-miR-578, hsa-miR-5787, hsa-miR-579-3p, hsa-miR-580-3p, hsa-miR-580-5p, hsa-miR-581, hsa-miR-582-3p, hsa-miR-582-5p, hsa-miR-583, hsa-miR-584-3p,
hsa-miR-584-5p, hsa-miR-585-5p, hsa-miR-586, hsa-miR-587, hsa-miR-588, hsa-miR-589-3p, hsa-miR-590-3p, hsa-miR-590-5p, hsa-miR-591, hsa-miR-592, hsa-miR-593-3p, hsa-miR-593-5p, hsa-miR-595, hsa-miR-596, hsa-miR-597-3p, hsa-miR-597-5p, hsa-miR-598-3p, hsa-miR-598-5p, hsa-miR-599, hsa-miR-600, hsa-miR-601, hsa-miR-603, hsa-miR-604, hsa-miR-605-3p, hsa-miR-605-5p,
hsa-miR-606, hsa-miR-607, hsa-miR-6070, hsa-miR-6071, hsa-miR-6072, hsa-miR-6073, hsa-miR-6074, hsa-miR-6075, hsa-miR-6076, hsa-miR-6077, hsa-miR-6079, hsa-miR-608, hsa-miR-6080, hsa-miR-6081, hsa-miR-6083, hsa-miR-6084, hsa-miR-6085, hsa-miR-6086, hsa-miR-6088, hsa-miR-6089, hsa-miR-609, hsa-miR-6090, hsa-miR-610, hsa-miR-612, hsa-miR-6124,
hsa-miR-6126, hsa-miR-6127, hsa-miR-6128, hsa-miR-6129, hsa-miR-613, hsa-miR-6130, hsa-miR-6131, hsa-miR-6132, hsa-miR-6133, hsa-miR-6134, hsa-miR-615-3p, hsa-miR-615-5p, hsa-miR-616-3p, hsa-miR-616-5p, hsa-miR-6165, hsa-miR-618, hsa-miR-619-3p, hsa-miR-619-5p, hsa-miR-620, hsa-miR-622, hsa-miR-623, hsa-miR-624-3p, hsa-miR-624-5p, hsa-miR-625-3p, hsa-miR-625-5p,
hsa-miR-626, hsa-miR-627-3p, hsa-miR-627-5p, hsa-miR-628-3p, hsa-miR-628-5p, hsa-miR-629-3p, hsa-miR-629-5p, hsa-miR-630, hsa-miR-631, hsa-miR-632, hsa-miR-633, hsa-miR-634, hsa-miR-635, hsa-miR-636, hsa-miR-637, hsa-miR-638, hsa-miR-640, hsa-miR-641, hsa-miR-642a-3p, hsa-miR-642a-5p, hsa-miR-642b-3p, hsa-miR-642b-5p, hsa-miR-643, hsa-miR-645, hsa-miR-646,
hsa-miR-647, hsa-miR-648, hsa-miR-649, hsa-miR-6499-3p, hsa-miR-6499-5p, hsa-miR-650, hsa-miR-6500-3p, hsa-miR-6500-5p, hsa-miR-6501-3p, hsa-miR-6501-5p, hsa-miR-6502-3p, hsa-miR-6502-5p, hsa-miR-6503-3p, hsa-miR-6503-5p, hsa-miR-6504-3p, hsa-miR-6505-5p, hsa-miR-6506-3p, hsa-miR-6506-5p, hsa-miR-6507-3p, hsa-miR-6507-5p, hsa-miR-6508-3p, hsa-miR-6508-5p, hsa-miR-6509-3p, hsa-miR-6509-5p, hsa-miR-651-3p,
hsa-miR-651-5p, hsa-miR-6510-3p, hsa-miR-6510-5p, hsa-miR-6511a-3p, hsa-miR-6511a-5p, hsa-miR-6511b-3p, hsa-miR-6511b-5p, hsa-miR-6512-3p, hsa-miR-6512-5p, hsa-miR-6513-3p, hsa-miR-6513-5p, hsa-miR-6514-3p, hsa-miR-6514-5p, hsa-miR-6515-3p, hsa-miR-6515-5p, hsa-miR-6516-3p, hsa-miR-6516-5p, hsa-miR-652-3p, hsa-miR-652-5p, hsa-miR-653-3p, hsa-miR-653-5p, hsa-miR-654-3p, hsa-miR-654-5p, hsa-miR-655-3p, hsa-miR-655-5p,
hsa-miR-656-3p, hsa-miR-656-5p, hsa-miR-657, hsa-miR-658, hsa-miR-659-3p, hsa-miR-660-3p, hsa-miR-661, hsa-miR-662, hsa-miR-663a, hsa-miR-663b, hsa-miR-664a-3p, hsa-miR-664a-5p, hsa-miR-664b-3p, hsa-miR-665, hsa-miR-668-3p, hsa-miR-670-3p, hsa-miR-670-5p, hsa-miR-671-5p, hsa-miR-6715a-3p, hsa-miR-6715b-3p, hsa-miR-6715b-5p, hsa-miR-6716-3p, hsa-miR-6716-5p, hsa-miR-6718-5p, hsa-miR-6719-3p,
hsa-miR-6720-3p, hsa-miR-6720-5p, hsa-miR-6721-5p, hsa-miR-6722-3p, hsa-miR-6722-5p, hsa-miR-6724-5p, hsa-miR-6726-5p, hsa-miR-6727-3p, hsa-miR-6728-3p, hsa-miR-6728-5p, hsa-miR-6729-3p, hsa-miR-6729-5p, hsa-miR-6730-3p, hsa-miR-6730-5p, hsa-miR-6731-3p, hsa-miR-6731-5p, hsa-miR-6732-3p, hsa-miR-6732-5p, hsa-miR-6733-3p, hsa-miR-6733-5p, hsa-miR-6734-3p, hsa-miR-6734-5p, hsa-miR-6735-3p, hsa-miR-6735-5p, hsa-miR-6736-3p,
hsa-miR-6736-5p, hsa-miR-6737-3p, hsa-miR-6737-5p, hsa-miR-6738-3p, hsa-miR-6738-5p, hsa-miR-6739-3p, hsa-miR-6739-5p, hsa-miR-6740-3p, hsa-miR-6740-5p, hsa-miR-6741-3p, hsa-miR-6741-5p, hsa-miR-6742-3p, hsa-miR-6742-5p, hsa-miR-6743-3p, hsa-miR-6743-5p, hsa-miR-6744-3p, hsa-miR-6744-5p, hsa-miR-6745, hsa-miR-6746-5p, hsa-miR-6747-3p, hsa-miR-6747-5p, hsa-miR-6748-3p, hsa-miR-6748-5p, hsa-miR-6749-3p, hsa-miR-675-5p,
hsa-miR-6750-3p, hsa-miR-6750-5p, hsa-miR-6751-5p, hsa-miR-6752-3p, hsa-miR-6752-5p, hsa-miR-6753-3p, hsa-miR-6753-5p, hsa-miR-6754-3p, hsa-miR-6754-5p, hsa-miR-6755-3p, hsa-miR-6755-5p, hsa-miR-6756-3p, hsa-miR-6756-5p, hsa-miR-6757-3p, hsa-miR-6757-5p, hsa-miR-6758-3p, hsa-miR-6758-5p, hsa-miR-6759-3p, hsa-miR-6759-5p, hsa-miR-676-5p, hsa-miR-6760-3p, hsa-miR-6760-5p, hsa-miR-6761-3p, hsa-miR-6761-5p, hsa-miR-6762-3p,
hsa-miR-6762-5p, hsa-miR-6763-5p, hsa-miR-6764-3p, hsa-miR-6764-5p, hsa-miR-6765-3p, hsa-miR-6765-5p, hsa-miR-6766-3p, hsa-miR-6766-5p, hsa-miR-6768-3p, hsa-miR-6768-5p, hsa-miR-6769a-3p, hsa-miR-6769a-5p, hsa-miR-6769b-3p, hsa-miR-6769b-5p, hsa-miR-6770-3p, hsa-miR-6770-5p, hsa-miR-6771-3p, hsa-miR-6771-5p, hsa-miR-6772-3p, hsa-miR-6772-5p, hsa-miR-6773-3p, hsa-miR-6773-5p, hsa-miR-6774-5p, hsa-miR-6775-3p, hsa-miR-6776-3p,
hsa-miR-6776-5p, hsa-miR-6777-3p, hsa-miR-6777-5p, hsa-miR-6778-3p, hsa-miR-6778-5p, hsa-miR-6779-3p, hsa-miR-6779-5p, hsa-miR-6780a-3p, hsa-miR-6780a-5p, hsa-miR-6780b-3p, hsa-miR-6780b-5p, hsa-miR-6781-3p, hsa-miR-6781-5p, hsa-miR-6782-3p, hsa-miR-6783-3p, hsa-miR-6783-5p, hsa-miR-6784-3p, hsa-miR-6784-5p, hsa-miR-6785-5p, hsa-miR-6786-3p, hsa-miR-6787-3p, hsa-miR-6787-5p, hsa-miR-6788-3p, hsa-miR-6788-5p, hsa-miR-6789-3p,
hsa-miR-6789-5p, hsa-miR-6790-3p, hsa-miR-6790-5p, hsa-miR-6791-3p, hsa-miR-6791-5p, hsa-miR-6792-3p, hsa-miR-6792-5p, hsa-miR-6793-3p, hsa-miR-6793-5p, hsa-miR-6794-3p, hsa-miR-6794-5p, hsa-miR-6795-3p, hsa-miR-6795-5p, hsa-miR-6796-3p, hsa-miR-6796-5p, hsa-miR-6797-3p, hsa-miR-6797-5p, hsa-miR-6798-3p, hsa-miR-6798-5p, hsa-miR-6799-3p, hsa-miR-6799-5p, hsa-miR-6800-3p, hsa-miR-6801-3p, hsa-miR-6801-5p, hsa-miR-6802-3p,
hsa-miR-6803-5p, hsa-miR-6804-3p, hsa-miR-6804-5p, hsa-miR-6805-3p, hsa-miR-6805-5p, hsa-miR-6806-3p, hsa-miR-6806-5p, hsa-miR-6807-3p, hsa-miR-6807-5p, hsa-miR-6808-5p, hsa-miR-6809-3p, hsa-miR-6809-5p, hsa-miR-6810-3p, hsa-miR-6810-5p, hsa-miR-6811-3p, hsa-miR-6811-5p, hsa-miR-6812-3p, hsa-miR-6812-5p, hsa-miR-6813-3p, hsa-miR-6813-5p, hsa-miR-6814-5p, hsa-miR-6815-3p, hsa-miR-6815-5p, hsa-miR-6816-3p, hsa-miR-6816-5p,
hsa-miR-6817-3p, hsa-miR-6817-5p, hsa-miR-6818-3p, hsa-miR-6818-5p, hsa-miR-6819-3p, hsa-miR-6819-5p, hsa-miR-6820-3p, hsa-miR-6820-5p, hsa-miR-6821-3p, hsa-miR-6821-5p, hsa-miR-6822-3p, hsa-miR-6822-5p, hsa-miR-6823-3p, hsa-miR-6823-5p, hsa-miR-6824-3p, hsa-miR-6824-5p, hsa-miR-6825-3p, hsa-miR-6825-5p, hsa-miR-6826-3p, hsa-miR-6826-5p, hsa-miR-6827-3p, hsa-miR-6827-5p, hsa-miR-6828-3p, hsa-miR-6828-5p, hsa-miR-6829-3p,
hsa-miR-6829-5p, hsa-miR-6830-3p, hsa-miR-6830-5p, hsa-miR-6831-3p, hsa-miR-6831-5p, hsa-miR-6832-3p, hsa-miR-6832-5p, hsa-miR-6833-3p, hsa-miR-6833-5p, hsa-miR-6834-3p, hsa-miR-6834-5p, hsa-miR-6835-3p, hsa-miR-6835-5p, hsa-miR-6836-3p, hsa-miR-6836-5p, hsa-miR-6837-3p, hsa-miR-6837-5p, hsa-miR-6838-3p, hsa-miR-6838-5p, hsa-miR-6839-3p, hsa-miR-6839-5p, hsa-miR-6840-3p, hsa-miR-6840-5p, hsa-miR-6841-3p, hsa-miR-6842-3p,
hsa-miR-6842-5p, hsa-miR-6843-3p, hsa-miR-6844, hsa-miR-6845-3p, hsa-miR-6845-5p, hsa-miR-6846-3p, hsa-miR-6846-5p, hsa-miR-6847-3p, hsa-miR-6847-5p, hsa-miR-6848-3p, hsa-miR-6848-5p, hsa-miR-6849-3p, hsa-miR-6850-3p, hsa-miR-6851-5p, hsa-miR-6852-3p, hsa-miR-6852-5p, hsa-miR-6853-3p, hsa-miR-6853-5p, hsa-miR-6854-5p, hsa-miR-6855-3p, hsa-miR-6855-5p, hsa-miR-6856-3p, hsa-miR-6856-5p, hsa-miR-6857-3p, hsa-miR-6858-3p,
hsa-miR-6858-5p, hsa-miR-6859-3p, hsa-miR-6859-5p, hsa-miR-6860, hsa-miR-6861-5p, hsa-miR-6862-3p, hsa-miR-6862-5p, hsa-miR-6864-3p, hsa-miR-6864-5p, hsa-miR-6865-3p, hsa-miR-6865-5p, hsa-miR-6866-3p, hsa-miR-6866-5p, hsa-miR-6867-3p, hsa-miR-6867-5p, hsa-miR-6868-3p, hsa-miR-6868-5p, hsa-miR-6869-5p, hsa-miR-6870-3p, hsa-miR-6870-5p, hsa-miR-6871-3p, hsa-miR-6871-5p, hsa-miR-6872-3p, hsa-miR-6873-3p, hsa-miR-6873-5p,
hsa-miR-6874-3p, hsa-miR-6874-5p, hsa-miR-6875-3p, hsa-miR-6875-5p, hsa-miR-6876-3p, hsa-miR-6876-5p, hsa-miR-6877-3p, hsa-miR-6877-5p, hsa-miR-6878-3p, hsa-miR-6878-5p, hsa-miR-6879-3p, hsa-miR-6879-5p, hsa-miR-6880-5p, hsa-miR-6881-3p, hsa-miR-6881-5p, hsa-miR-6882-5p, hsa-miR-6883-3p, hsa-miR-6883-5p, hsa-miR-6884-3p, hsa-miR-6884-5p, hsa-miR-6885-3p, hsa-miR-6885-5p, hsa-miR-6886-3p, hsa-miR-6887-3p, hsa-miR-6887-5p,
hsa-miR-6888-3p, hsa-miR-6888-5p, hsa-miR-6889-3p, hsa-miR-6889-5p, hsa-miR-6890-3p, hsa-miR-6890-5p, hsa-miR-6891-3p, hsa-miR-6891-5p, hsa-miR-6892-3p, hsa-miR-6892-5p, hsa-miR-6893-3p, hsa-miR-6893-5p, hsa-miR-6894-3p, hsa-miR-6894-5p, hsa-miR-6895-3p, hsa-miR-6895-5p, hsa-miR-7-1-3p, hsa-miR-7-2-3p, hsa-miR-7-5p, hsa-miR-708-5p, hsa-miR-7106-3p, hsa-miR-7106-5p, hsa-miR-7107-3p, hsa-miR-7107-5p, hsa-miR-7108-3p,
hsa-miR-7108-5p, hsa-miR-7109-3p, hsa-miR-7109-5p, hsa-miR-711, hsa-miR-7110-3p, hsa-miR-7110-5p, hsa-miR-7111-3p, hsa-miR-7111-5p, hsa-miR-7112-3p, hsa-miR-7112-5p, hsa-miR-7113-3p, hsa-miR-7113-5p, hsa-miR-7114-3p, hsa-miR-7114-5p, hsa-miR-7150, hsa-miR-7151-3p, hsa-miR-7151-5p, hsa-miR-7152-3p, hsa-miR-7152-5p, hsa-miR-7153-3p, hsa-miR-7154-3p, hsa-miR-7154-5p, hsa-miR-7155-3p, hsa-miR-7155-5p, hsa-miR-7156-3p,
hsa-miR-7156-5p, hsa-miR-7157-3p, hsa-miR-7157-5p, hsa-miR-7158-3p, hsa-miR-7158-5p, hsa-miR-7159-3p, hsa-miR-7159-5p, hsa-miR-7160-3p, hsa-miR-7160-5p, hsa-miR-7161-3p, hsa-miR-7161-5p, hsa-miR-7162-3p, hsa-miR-7162-5p, hsa-miR-718, hsa-miR-744-3p, hsa-miR-744-5p, hsa-miR-7515, hsa-miR-758-5p, hsa-miR-759, hsa-miR-760, hsa-miR-761, hsa-miR-762, hsa-miR-764, hsa-miR-765, hsa-miR-766-3p,
hsa-miR-766-5p, hsa-miR-767-3p, hsa-miR-767-5p, hsa-miR-769-3p, hsa-miR-769-5p, hsa-miR-7702, hsa-miR-7703, hsa-miR-7704, hsa-miR-7705, hsa-miR-7843-3p, hsa-miR-7843-5p, hsa-miR-7844-5p, hsa-miR-7845-5p, hsa-miR-7846-3p, hsa-miR-7847-3p, hsa-miR-7848-3p, hsa-miR-7849-3p, hsa-miR-7850-5p, hsa-miR-7851-3p, hsa-miR-7852-3p, hsa-miR-7853-5p, hsa-miR-7854-3p, hsa-miR-7855-5p, hsa-miR-7856-5p, hsa-miR-7974,
hsa-miR-7975, hsa-miR-7976, hsa-miR-7977, hsa-miR-7978, hsa-miR-802, hsa-miR-8052, hsa-miR-8053, hsa-miR-8054, hsa-miR-8055, hsa-miR-8056, hsa-miR-8057, hsa-miR-8058, hsa-miR-8059, hsa-miR-8060, hsa-miR-8062, hsa-miR-8063, hsa-miR-8064, hsa-miR-8065, hsa-miR-8066, hsa-miR-8067, hsa-miR-8068, hsa-miR-8069, hsa-miR-8070, hsa-miR-8071, hsa-miR-8072,
hsa-miR-8073, hsa-miR-8074, hsa-miR-8075, hsa-miR-8076, hsa-miR-8077, hsa-miR-8079, hsa-miR-8080, hsa-miR-8081, hsa-miR-8082, hsa-miR-8083, hsa-miR-8084, hsa-miR-8085, hsa-miR-8087, hsa-miR-8089, hsa-miR-8485, hsa-miR-873-3p, hsa-miR-873-5p, hsa-miR-874-3p, hsa-miR-874-5p, hsa-miR-875-3p, hsa-miR-875-5p, hsa-miR-876-3p, hsa-miR-876-5p, hsa-miR-877-3p, hsa-miR-877-5p,
hsa-miR-885-3p, hsa-miR-885-5p, hsa-miR-887-3p, hsa-miR-887-5p, hsa-miR-888-3p, hsa-miR-888-5p, hsa-miR-889-3p, hsa-miR-889-5p, hsa-miR-890, hsa-miR-891a-3p, hsa-miR-891a-5p, hsa-miR-891b, hsa-miR-892a, hsa-miR-892b, hsa-miR-892c-3p, hsa-miR-892c-5p, hsa-miR-9-3p, hsa-miR-9-5p, hsa-miR-920, hsa-miR-921, hsa-miR-922, hsa-miR-924, hsa-miR-92a-1-5p, hsa-miR-92a-2-5p, hsa-miR-92a-3p,
hsa-miR-92b-3p, hsa-miR-92b-5p, hsa-miR-93-3p, hsa-miR-93-5p, hsa-miR-933, hsa-miR-935, hsa-miR-936, hsa-miR-937-3p, hsa-miR-937-5p, hsa-miR-938, hsa-miR-939-3p, hsa-miR-939-5p, hsa-miR-940, hsa-miR-941, hsa-miR-942-3p, hsa-miR-942-5p, hsa-miR-944, hsa-miR-95-3p, hsa-miR-95-5p, hsa-miR-9500, hsa-miR-96-3p, hsa-miR-96-5p, hsa-miR-98-3p, hsa-miR-98-5p, hsa-miR-99a-3p,
hsa-miR-99a-5p, hsa-miR-99b-3p, hsa-miR-99b-5p
